# UGT2B15

Organism: Homo sapiens
Source: miEAA, NPInter mature

microRNAs (10):
hsa-miR-576-3p, hsa-miR-411-3p, hsa-miR-7-1-3p, hsa-miR-1243, hsa-miR-505-3p, hsa-miR-1256, hsa-miR-379-3p, hsa-miR-2054, hsa-miR-892b, hsa-miR-1236-3p
